mmu-miR-376c-5p
Mus musculus, RegNetwork

Targets (13):
Fbxo33, Rce1, Hspd1, Cop1, AI593442, Usp24, Pten, Stag2, Tmem161b, Bcor, Zfp1, Phip, Gm527
